EHD3
Homo sapiens, miEAA, NPInter mature

microRNAs (39):
hsa-miR-103b, hsa-miR-105-3p, hsa-miR-1246, hsa-miR-1249-3p, hsa-miR-1261, hsa-miR-136-3p, hsa-miR-141-3p, hsa-miR-146a-3p, hsa-miR-153-3p, hsa-miR-17-3p, hsa-miR-199a-3p, hsa-miR-199b-3p, hsa-miR-200a-3p, hsa-miR-210-3p, hsa-miR-2117, hsa-miR-3129-5p, hsa-miR-3136-5p, hsa-miR-3146, hsa-miR-3156-5p, hsa-miR-3163, hsa-miR-3182, hsa-miR-3194-5p, hsa-miR-3201, hsa-miR-376a-3p, hsa-miR-376b-3p,
hsa-miR-410-3p, hsa-miR-412-3p, hsa-miR-4313, hsa-miR-4330, hsa-miR-509-3-5p, hsa-miR-509-3p, hsa-miR-512-3p, hsa-miR-542-3p, hsa-miR-564, hsa-miR-588, hsa-miR-598-3p, hsa-miR-622, hsa-miR-766-3p, hsa-miR-942-5p
